# negative regulation of intrinsic apoptotic signaling pathway in response to DNA damage

Organism: Rattus norvegicus
Source: Gene Ontology annotations
Aspect: biological process
Evidence codes: IEA electronic annotation; ISO sequence orthology; ISS sequence or structural similarity

Any process that stops, prevents or reduces the frequency, rate or extent of intrinsic apoptotic signaling pathway in response to DNA damage.

Genes annotated directly (1):
- Clu (clusterin): involved in, ISS; ISO

Genes annotated directly: involved in, ISO (6):
- Trim32 (tripartite motif-containing 32)
- Tmem161a (transmembrane protein 161A)
- Cxcl12 (C-X-C motif chemokine ligand 12)
- Sfrp2 (secreted frizzled-related protein 2)
- Snai2 (snail family transcriptional repressor 2)
- Bcl2l1 (Bcl2-like 1)

Genes annotated directly: involved in, IEA; ISO (5):
- Ackr3 (atypical chemokine receptor 3)
- Ccar2 (cell cycle and apoptosis regulator 2)
- Cdkn2d (cyclin dependent kinase inhibitor 2D)
- Ddias (DNA damage-induced apoptosis suppressor)
- Snai1 (snail family transcriptional repressor 1)

Genes annotated directly: acts upstream of or within, ISO (6):
Usp47, Tpt1, Bid, Tpt1l3, Tpt1l2, Atad5

Further genes annotated to more specific terms (11):
Bcl2l12 Cd44 Cd74 Ell3 Kdm1a Marchf7 Mif Muc1 Sirt1 Triap1 Zfp385a

Identifier: GO:1902230
Synonyms: down regulation of intrinsic apoptotic signaling pathway in response to DNA damage; down-regulation of intrinsic apoptotic signaling pathway in response to DNA damage; downregulation of intrinsic apoptotic signaling pathway in response to DNA damage
Parent terms: is a regulation of intrinsic apoptotic signaling pathway in response to DNA damage; is a negative regulation of intrinsic apoptotic signaling pathway
Regulates: negatively regulates intrinsic apoptotic signaling pathway in response to DNA damage
Child terms with annotated genes: negative regulation of intrinsic apoptotic signaling pathway in response to DNA damage by p53 class mediator (12)
